GOCC_SPLICEOSOMAL_COMPLEX
Mus musculus, MSigDB 2026.2.Mm, GO cellular component

spliceosomal complex

Exact source: GO:0005681

Members (210):
Adar, Alyref, Alyref2, Alyreffm1, Alyreffm3, Api5, Aqr, Armc7, BC005624, Bcas2, Bclaf3, Bud13, Bud31, Cactin, Casc3, Ccdc12, Cd2bp2, Cdc40, Cdc5l, Cdc5lrt8, Cdc5lrt9, Cenatac, Cir1, Cirbp, Clns1a,
Cript, Crnkl1, Ctnnbl1, Cwc15, Cwc22, Cwc22rt3, Cwc25, Cwc27, Cwf19l1, Cwf19l2, Ddx23, Ddx39b, Ddx41, Ddx42, Ddx46, Ddx5, Dhx15, Dhx16, Dhx32, Dhx35, Dhx38, Dhx40, Dhx8, Dnajc17, Dqx1,
Eftud2, Eif4a3, Eif4a3l1, Eif4a3l2, Ess2, Fam32a, Frg1, Gcfc2, Gemin2, Gm7324, Gpatch1, Gpkow, Hnrnpa1, Hnrnpa2b1, Hnrnpa3, Hnrnpc, Hnrnpf, Hnrnph1, Hnrnpk, Hnrnpm, Hnrnpr, Hnrnpu, Hspa8, Htatsf1, Ik,
Isy1, Khdc4, Kin, Lsm2, Lsm3, Lsm4, Lsm5, Lsm6, Lsm7, Lsm8, Luc7l, Luc7l2, Luc7l3, Magoh, Magohb, Mfap1a, Mfap1b, Mtrex, Naa12, Ncl, Nkap, Pabpc1, Pabpc6, Pdcd7, Phf5a,
Plrg1, Pnn, Ppie, Ppil1, Ppil2, Ppil3, Ppil4, Ppwd1, Prkrip1, Prpf18, Prpf19, Prpf3, Prpf31, Prpf38a, Prpf38b, Prpf39, Prpf4, Prpf40a, Prpf40b, Prpf4b, Prpf6, Prpf8, Psme3ip1, Ptbp2, Raly,
Rbm22, Rbm3, Rbm41, Rbm42, Rbm44, Rbm48, Rbm8a, Rbmx, Rbmx2, Rbmxl1, Rbmxl2, Rbmy, Rbmyf1, Rbmyf6, Rbmyf9, Rheb, Rnf113a1, Rnf113a2, Rnpc3, Sart1, Scnm1, Sde2, Sf1, Sf3a1, Sf3a2,
Sf3a3, Sf3b1, Sf3b2, Sf3b3, Sf3b4, Sf3b5, Sf3b6, Slu7, Smu1, Snip1, Snrnp200, Snrnp25, Snrnp27, Snrnp35, Snrnp40, Snrnp48, Snrnp70, Snrpa, Snrpa1, Snrpb, Snrpb2, Snrpc, Snrpd1, Snrpd2, Snrpd3,
Snrpe, Snrpf, Snrpg, Snrpn, Snu13, Snw1, Srrm1, Srrm2, Srsf1, Srsf2, Syf2, Syncrip, Tfip11, Tra2a, Tra2b, Txnl4b, U2af1, U2af1l4, U2af2, Upf1, Usp39, Wac, Wbp4, Wdr70, Wdr83,
Xab2, Ybx1, Yju2, Yju2b, Zcchc8, Zcrb1, Zfp830, Zmat2, Zmat5, Zrsr2
